# guanidinoacetate N-methyltransferase activity

Organism: Homo sapiens
Source: Gene Ontology annotations
Aspect: molecular function
Evidence codes: IBA biological aspect of ancestor; IEA electronic annotation; IMP mutant phenotype

Catalysis of the reaction: S-adenosyl-L-methionine + guanidinoacetate = S-adenosyl-L-homocysteine + creatine + H+.

Genes annotated directly (1):
- GAMT (guanidinoacetate N-methyltransferase): enables, IMP PMID:8651275; IEA; IBA

Identifier: GO:0030731
Parent terms: is a S-adenosylmethionine-dependent methyltransferase activity
